Organism: Homo sapiens
Source: Enrichr library Rummagene transcription factors
Set type: gene sets mined from supplementary tables of open-access papers
Resource: https://rummagene.com/

Genes (11):
- CSF3R (colony stimulating factor 3 receptor)
- CUX1 (cut like homeobox 1)
- DDX41 (DEAD-box helicase 41)
- DNMT3A (DNA methyltransferase 3 alpha)
- ETNK1 (ethanolamine kinase 1)
- PTEN (phosphatase and tensin homolog)
- PTPN11 (protein tyrosine phosphatase non-receptor type 11)
- RAD21 (RAD21 cohesin complex component)
- RUNX1 (RUNX family transcription factor 1)
- SETBP1 (SET binding protein 1)
- SF3B1 (splicing factor 3b subunit 1)

Set: PMC9773133-DataSheet 1.pdf-0-CEBPA CEBPA
Study: PMC9773133
